MP_INCREASED_SUSCEPTIBILITY_TO_INDUCED_COLITIS
Mus musculus, MSigDB 2026.2.Mm, Mammalian Phenotype Ontology

increased severity or induction threshold of colitis upon treatment of an organism with intestinal inflammation agents such as dextran sodium sulfate (DSS)

Exact source: MP:0008537

Members (130):
B3gnt6, Spink7, Tvp23b, Pglyrp2, Fam3d, Nlrp6, Smcr8, Il6st, Trpv5, Trp53inp1, Insr, Gatm, Pglyrp3, Trim58, Entpd8, Apoa4, Tbx21, Tnfaip3, Nfe2l2, Anxa1, Klf5, Pls1, Lrba, Cuedc2, Rigi,
Wdr41, Cyld, Atg16l1, Tlr2, Il17b, Inava, Btk, Tff3, Tlr5, Slc24a3, Muc2, Nfkbid, Il10, Pglyrp4, Nr5a2, Slc5a2, Tktl1, Akr1b8, Nrip1, Lypd8, Tnip1, Ccr2, Rnase4, Adamts18, Ace2,
Sigirr, Nod2, Tcf7l2, Dmbt1, Muc13, Tnfaip8, Tmem258, Slc26a4, Fndc4, Ptgs1, Mst1, Myd88, Pglyrp1, Camk2g, Yap1, Ptprk, Dnajc3, Mir497, St6galnac1, Myo1d, Rasa1, Vdr, Ccl28, Slc44a4, Mmp7,
Dsg2, Agr2, Il33, Arhgap17, Hoxa11os, Mep1a, Zranb1, Tlr9, Il6, Nfkb1, Tnfaip8l1, Clcnka, Fhip2b, Fem1a, Gpr15, Gcnt3, Tg, Il22, Gpa33, Misp, Abcc4, Il17a, Yipf6, Bpi, Mbtps1,
Ffar2, Nfil3, Il23a, Nek8, Zfp148, Prkcd, Adamdec1, Il17re, Aqp3, Ern2, Pycard, Mir139, Il18, Oca2, Slc9a8, Col3a1, Rnf20, Ereg, Scgn, Il19, Retnlb, Cdh17, Il10ra, Nlrp12, Ptgs2,
Nos3, Gpr35, Adam17, Rnf186, Tigar
